GO term: small conductance calcium-activated potassium channel activity
Species: Rattus norvegicus
Database: Gene Ontology annotations
Description: Enables the transmembrane transfer of potassium by a channel with a unit conductance of 2 to 20 picoSiemens that opens in response to stimulus by internal calcium ions. Small conductance calcium-activated potassium channels are more sensitive to calcium than are large conductance calcium-activated potassium channels. Transport by a channel involves catalysis of facilitated diffusion of a solute (by an energy-independent process) involving passage through a transmembrane aqueous pore or channel, without evidence for a carrier-mediated mechanism.
Identifier: GO:0016286
Synonyms: SK calcium-activated potassium channel activity; SK KCa channels; small conductance KCa channels
Parent terms: is a calcium-activated potassium channel activity
Aspect: molecular function
Evidence codes: IBA biological aspect of ancestor; IDA direct assay; IEA electronic annotation; IMP mutant phenotype; ISO sequence orthology; ISS sequence or structural similarity

Genes annotated directly (4):
- Kcnn4 (potassium calcium-activated channel subfamily N member 4): enables, IEA
- Kcnn3 (potassium calcium-activated channel subfamily N member 3): enables, IMP PMID:11245600; IMP PMID:11533126; IMP PMID:14559917; IMP PMID:17459146; 4 more
- Kcnn2 (potassium calcium-activated channel subfamily N member 2): enables, IDA PMID:11323678; IMP PMID:14559917; IDA PMID:18701069; IMP PMID:19969350; 7 more
- Kcnn1 (potassium calcium-activated channel subfamily N member 1): enables, IMP PMID:14559917; IMP PMID:19969350; IEA; ISS; 2 more
